primary autosomal recessive microcephaly 13
Mus musculus, Alliance of Genome Resources disease annotations

A primary autosomal recessive microcephaly that has material basis in homozygous or compound heterozygous mutation in the CENPE gene on chromosome 4q24.

Identifier: DOID:0070283
Synonyms: CENPE-RELATED CONDITION; MCPH13
Parent terms: is a autosomal recessive primary microcephaly
Evidence codes: IEA electronic annotation

Associated genes (1):
- Cenpe (centromere protein E): implicated via orthology, IEA based on CENPE (Hsa)
